# CHCH

Organism: Homo sapiens
Source: Harmonizome dataset InterPro Predicted Protein Domain Annotations
Set type: protein domain
Association: protein-protein domain associations by sequence similarity to domain signatures
Measurement: association by computational motif search

Genes (8):
- NDUFA8 (NADH:ubiquinone oxidoreductase subunit A8)
- CHCHD5 (coiled-coil-helix-coiled-coil-helix domain containing 5)
- CHCHD2 (coiled-coil-helix-coiled-coil-helix domain containing 2)
- COX19 (cytochrome c oxidase assembly factor COX19)
- CHCHD1 (coiled-coil-helix-coiled-coil-helix domain containing 1)
- COA4 (cytochrome c oxidase assembly factor 4 homolog)
- CHCHD10 (coiled-coil-helix-coiled-coil-helix domain containing 10)
- CHCHD4 (coiled-coil-helix-coiled-coil-helix domain containing 4)

Link: https://www.ebi.ac.uk/interpro/entry/IPR010625
